GO term: vacuolar lumen
Species: Canis lupus familiaris
Database: Gene Ontology annotations
Description: The volume enclosed within the vacuolar membrane.
Identifier: GO:0005775
Parent terms: is a intracellular organelle lumen; part of vacuole
Child terms with annotated genes: lysosomal lumen (18); autolysosome lumen (1)
Aspect: cellular component
Evidence codes: IEA electronic annotation

Genes annotated directly (1):
- CLN5 (CLN5 intracellular trafficking protein): located in, IEA

Further genes annotated to more specific terms (19):
ACP2, EPDR1, FASLG, GAA, GBA1, IDS, IDUA, LGMN, MAN2B1, NAGLU, NEU1, NEU4, NSG1, PDGFRB, PLD3, RNASET2, SCARB2, SGSH, SNRNP70
